Organism: Mus musculus
Source: miEAA, miRTarBase mature

microRNAs (3):
- mmu-miR-26a-5p
- mmu-miR-7b-5p
- mmu-miR-541-5p

microRNA set: Sst
